microRNA set: transcription coregulator activity (GO:0003712)
Species: Mus musculus
Database: miEAA, GO Annotations indirect mature

microRNAs (155):
mmu-let-7a-5p mmu-let-7b-5p mmu-miR-106a-5p mmu-miR-106b-5p mmu-miR-10a-5p mmu-miR-10b-5p mmu-miR-1187 mmu-miR-1195 mmu-miR-1199-5p mmu-miR-122-5p mmu-miR-124-3p mmu-miR-125b-5p mmu-miR-129-1-3p mmu-miR-129-2-3p mmu-miR-129-5p mmu-miR-130a-3p mmu-miR-130b-3p mmu-miR-133a-3p mmu-miR-136-5p mmu-miR-139-5p mmu-miR-145b mmu-miR-146a-5p mmu-miR-146b-5p mmu-miR-149-5p mmu-miR-150-5p
mmu-miR-155-5p mmu-miR-15a-5p mmu-miR-17-5p mmu-miR-181a-5p mmu-miR-185-5p mmu-miR-186-5p mmu-miR-1894-3p mmu-miR-1896 mmu-miR-1903 mmu-miR-190a-5p mmu-miR-1967 mmu-miR-196a-5p mmu-miR-19a-3p mmu-miR-19b-3p mmu-miR-1a-3p mmu-miR-200b-3p mmu-miR-206-3p mmu-miR-207 mmu-miR-20a-5p mmu-miR-20b-5p mmu-miR-210-3p mmu-miR-216a-5p mmu-miR-218-5p mmu-miR-21a-5p mmu-miR-223-3p
mmu-miR-24-3p mmu-miR-26a-5p mmu-miR-27a-5p mmu-miR-291b-3p mmu-miR-297a-5p mmu-miR-297b-3p mmu-miR-298-5p mmu-miR-301a-3p mmu-miR-301b-3p mmu-miR-3060-3p mmu-miR-3064-5p mmu-miR-3067-5p mmu-miR-3074-1-3p mmu-miR-3085-3p mmu-miR-3087-3p mmu-miR-3089-5p mmu-miR-30a-5p mmu-miR-30b-5p mmu-miR-30c-5p mmu-miR-30d-5p mmu-miR-30e-5p mmu-miR-3108-5p mmu-miR-3110-5p mmu-miR-329-3p mmu-miR-33-5p
mmu-miR-335-3p mmu-miR-339-5p mmu-miR-340-5p mmu-miR-342-3p mmu-miR-3470a mmu-miR-3473a mmu-miR-34b-5p mmu-miR-362-3p mmu-miR-362-5p mmu-miR-363-5p mmu-miR-376b-3p mmu-miR-425-5p mmu-miR-431-5p mmu-miR-466a-3p mmu-miR-466a-5p mmu-miR-466b-3p mmu-miR-466b-5p mmu-miR-466c-3p mmu-miR-466c-5p mmu-miR-466d-3p mmu-miR-466d-5p mmu-miR-466e-3p mmu-miR-466e-5p mmu-miR-466f-3p mmu-miR-466h-3p
mmu-miR-466h-5p mmu-miR-466i-3p mmu-miR-466i-5p mmu-miR-466j mmu-miR-466k mmu-miR-466l-3p mmu-miR-466l-5p mmu-miR-466m-3p mmu-miR-466m-5p mmu-miR-466n-3p mmu-miR-466n-5p mmu-miR-466o-3p mmu-miR-466o-5p mmu-miR-466p-3p mmu-miR-466p-5p mmu-miR-467f mmu-miR-467g mmu-miR-471-5p mmu-miR-501-5p mmu-miR-5098 mmu-miR-5101 mmu-miR-5107-5p mmu-miR-511-3p mmu-miR-5119 mmu-miR-5125
mmu-miR-541-5p mmu-miR-544-5p mmu-miR-582-5p mmu-miR-592-5p mmu-miR-669a-5p mmu-miR-669d-5p mmu-miR-669e-5p mmu-miR-669f-3p mmu-miR-669f-5p mmu-miR-669l-5p mmu-miR-669m-3p mmu-miR-669m-5p mmu-miR-669n mmu-miR-669p-5p mmu-miR-692 mmu-miR-694 mmu-miR-696 mmu-miR-706 mmu-miR-709 mmu-miR-721 mmu-miR-741-3p mmu-miR-758-3p mmu-miR-762 mmu-miR-7b-5p mmu-miR-804
mmu-miR-875-3p mmu-miR-876-5p mmu-miR-882 mmu-miR-9-5p mmu-miR-93-5p
